# mRNA pseudouridine synthesis (GO:1990481)

Organism: Homo sapiens
Source: miEAA, GO Annotations indirect mature

microRNAs (210):
hsa-miR-1199-5p, hsa-miR-212-3p, hsa-miR-6794-3p, hsa-miR-1304-3p, hsa-miR-1324, hsa-miR-202-5p, hsa-miR-548x-3p, hsa-miR-6832-5p, hsa-miR-196a-5p, hsa-miR-124-3p, hsa-miR-7151-3p, hsa-miR-6811-5p, hsa-miR-6773-3p, hsa-miR-887-5p, hsa-miR-132-3p, hsa-miR-4478, hsa-miR-580-5p, hsa-miR-143-5p, hsa-miR-1306-5p, hsa-miR-6867-3p, hsa-miR-15a-3p, hsa-miR-4755-3p, hsa-miR-6809-3p, hsa-miR-6807-5p, hsa-miR-3929,
hsa-miR-581, hsa-miR-6751-3p, hsa-miR-8067, hsa-miR-645, hsa-miR-4647, hsa-miR-6802-5p, hsa-miR-4530, hsa-miR-361-5p, hsa-miR-7853-5p, hsa-miR-3972, hsa-miR-539-5p, hsa-miR-590-3p, hsa-miR-1182, hsa-miR-4684-5p, hsa-miR-105-5p, hsa-miR-935, hsa-miR-30d-5p, hsa-let-7d-5p, hsa-miR-5582-3p, hsa-miR-6884-5p, hsa-miR-4743-3p, hsa-miR-4729, hsa-miR-4662b, hsa-miR-656-5p, hsa-miR-34a-5p,
hsa-miR-513a-5p, hsa-miR-5693, hsa-miR-607, hsa-miR-205-3p, hsa-miR-383-3p, hsa-miR-215-3p, hsa-miR-3689a-3p, hsa-miR-4775, hsa-miR-6513-5p, hsa-miR-25-5p, hsa-miR-23b-5p, hsa-miR-27b-3p, hsa-miR-513a-3p, hsa-miR-203b-5p, hsa-miR-4438, hsa-miR-32-5p, hsa-miR-6845-3p, hsa-miR-24-3p, hsa-miR-26b-5p, hsa-miR-450a-1-3p, hsa-miR-4772-3p, hsa-miR-6779-5p, hsa-miR-6732-3p, hsa-miR-4652-3p, hsa-miR-532-3p,
hsa-miR-2115-3p, hsa-miR-6718-5p, hsa-miR-5006-5p, hsa-miR-3689c, hsa-miR-6512-5p, hsa-miR-374b-5p, hsa-miR-377-5p, hsa-miR-4713-5p, hsa-miR-1972, hsa-miR-4421, hsa-miR-548aj-3p, hsa-miR-376a-2-5p, hsa-miR-6788-5p, hsa-miR-455-5p, hsa-miR-4284, hsa-miR-504-5p, hsa-miR-6783-3p, hsa-miR-658, hsa-miR-5586-3p, hsa-miR-660-3p, hsa-miR-5007-5p, hsa-miR-548aq-3p, hsa-miR-4727-3p, hsa-miR-873-5p, hsa-miR-1260b,
hsa-miR-6785-5p, hsa-miR-6888-3p, hsa-miR-23a-5p, hsa-miR-6815-5p, hsa-miR-1224-3p, hsa-miR-375-3p, hsa-miR-3192-5p, hsa-miR-153-3p, hsa-miR-1273h-5p, hsa-miR-6499-3p, hsa-miR-4663, hsa-miR-455-3p, hsa-miR-4292, hsa-miR-485-5p, hsa-miR-30c-2-3p, hsa-miR-3664-5p, hsa-miR-627-3p, hsa-miR-4650-3p, hsa-miR-505-3p, hsa-miR-4639-3p, hsa-miR-6511b-5p, hsa-miR-6501-5p, hsa-miR-194-5p, hsa-miR-4728-5p, hsa-miR-6516-5p,
hsa-miR-5700, hsa-miR-6833-3p, hsa-miR-513c-3p, hsa-miR-4423-5p, hsa-miR-6879-3p, hsa-miR-140-5p, hsa-miR-3614-5p, hsa-miR-3913-5p, hsa-miR-922, hsa-miR-3122, hsa-miR-423-3p, hsa-miR-1202, hsa-miR-548ah-3p, hsa-miR-155-5p, hsa-miR-5585-3p, hsa-miR-3689b-3p, hsa-miR-548j-3p, hsa-miR-4460, hsa-miR-17-5p, hsa-miR-6890-3p, hsa-miR-593-3p, hsa-miR-4768-5p, hsa-miR-629-3p, hsa-miR-6818-3p, hsa-miR-2276-5p,
hsa-miR-548g-3p, hsa-miR-3529-5p, hsa-miR-4725-5p, hsa-miR-300, hsa-miR-6742-3p, hsa-miR-30c-1-3p, hsa-miR-4426, hsa-miR-6865-5p, hsa-miR-6086, hsa-miR-939-3p, hsa-miR-379-5p, hsa-miR-6780a-5p, hsa-miR-1343-3p, hsa-miR-3606-5p, hsa-miR-6799-5p, hsa-miR-4738-3p, hsa-miR-98-5p, hsa-miR-4732-5p, hsa-miR-30b-3p, hsa-miR-5699-3p, hsa-miR-3674, hsa-miR-6883-5p, hsa-miR-6791-5p, hsa-miR-548ae-3p, hsa-miR-6800-5p,
hsa-miR-6895-3p, hsa-miR-548am-3p, hsa-miR-6852-5p, hsa-miR-151a-3p, hsa-miR-4446-5p, hsa-miR-34b-3p, hsa-miR-2116-3p, hsa-miR-374a-5p, hsa-miR-193b-3p, hsa-miR-149-3p, hsa-miR-510-3p, hsa-miR-4537, hsa-miR-4524b-3p, hsa-miR-3606-3p, hsa-miR-6873-3p, hsa-miR-3159, hsa-miR-624-3p, hsa-miR-744-3p, hsa-miR-3922-5p, hsa-miR-4753-5p, hsa-miR-6500-3p, hsa-miR-1260a, hsa-miR-16-5p, hsa-miR-150-5p, hsa-miR-323a-3p,
hsa-miR-6746-3p, hsa-miR-4451, hsa-miR-4797-5p, hsa-miR-4722-5p, hsa-miR-1286, hsa-miR-3671, hsa-miR-381-3p, hsa-miR-7106-5p, hsa-let-7b-5p, hsa-miR-27a-3p
